Organism: Danio rerio
Source: Alliance of Genome Resources disease annotations
Evidence codes: IEA electronic annotation

Associated genes (2):
- adam17a (ADAM metallopeptidase domain 17a): implicated via orthology, IEA based on ADAM17 (Hsa)
- adam17b (ADAM metallopeptidase domain 17b): implicated via orthology, IEA based on ADAM17 (Hsa)

Disease: neonatal inflammatory skin and bowel disease 1
An autoinflammatory disease that has material basis in homozygous mutation in the ADAM17 gene on chromosome 2p25.
Identifier: DOID:0061192
Synonyms: ADAM17-RELATED CONDITION; NISBD1
Parent terms: is a autosomal recessive disease; is a autoinflammatory disease; is a myocarditis; is a Neonatal Inflammatory Skin and Bowel Disease
